# Oxyntic stem cell, Stomach, Gastric Cancer

Organism: Homo sapiens
Source: CellMarker 2.0
Tissue: Stomach
Condition: Gastric Cancer

Marker genes (1):
- ASPM (assembly factor for spindle microtubules): experiment (PMID 26178168)

Cell Ontology: CL:0000034
Papers: Genome-wide analysis of the oxyntic proliferative isthmus zone reveals ASPM as a possible gastric stem/progenitor cell marker over-expressed in cancer. The Journal of pathology 2015 (PMID 26178168)
